exoccipital cartilage condensation
Mus musculus, Alliance of Genome Resources curated wild-type expression

Identifier: EMAPA:18339
Parent terms: is a chondrocranium cartilage condensation; part of chondrocranium
Aspect: anatomical structure

Genes expressed here (1):
- Lgals3 (lectin, galactose binding, soluble 3): (TS22, RNA in situ) PMID:7655085
